negative regulation of calcium-independent cell-cell adhesion
Homo sapiens, Gene Ontology annotations

Any process that stops, prevents, or reduces the frequency, rate or extent of calcium-independent cell-cell adhesion.

Identifier: GO:0051042
Synonyms: down regulation of calcium-independent cell-cell adhesion; down-regulation of calcium-independent cell-cell adhesion; downregulation of calcium-independent cell-cell adhesion
Parent terms: is a negative regulation of cell-cell adhesion; is a regulation of calcium-independent cell-cell adhesion
Regulates: negatively regulates calcium-independent cell-cell adhesion
Aspect: biological process
Evidence codes: IDA direct assay

Genes annotated directly (1):
- BMP2 (bone morphogenetic protein 2): involved in, IDA PMID:16194878
